# Nr2f2 (nuclear receptor subfamily 2, group F, member 2)

Organism: Mus musculus
Source: TFLink, small-scale evidence

Targets (17):
- Ren1 (renin 1 structural): inferred by curator [TRRUST]; PMID 22278040, 29087512
- Ar (androgen receptor): inferred by curator [TRRUST]; PMID 23145053, 29087512
- Insl3 (insulin-like 3): inferred by curator [TRRUST]; PMID 29087512, 24780841
- Pou5f1 (POU domain, class 5, transcription factor 1): inferred by curator [TRRUST]; PMID 29087512, 7823919, 8152920
- Shh (sonic hedgehog signaling molecule): inferred by curator [TRRUST]; PMID 9395397, 29087512
- Oxt (oxytocin): inferred by curator [TRRUST]; PMID 29087512, 9343308
- Rarb (retinoic acid receptor, beta): inferred by curator [TRRUST]; PMID 29087512, 20164929
- Slc2a4 (solute carrier family 2 (facilitated glucose transporter), member 4): inferred by curator [TRRUST]; PMID 29087512, 21119012
- Atp1a1 (ATPase, Na+/K+ transporting, alpha 1 polypeptide): inferred by curator [TRRUST]; PMID 29087512, 12614160
- Dspp (dentin sialophosphoprotein): inferred by curator [TRRUST]; PMID 29087512, 25940145
- Flt1 (FMS-like tyrosine kinase 1): inferred by curator [TRRUST]; PMID 29087512, 20978203
- Vegfa (vascular endothelial growth factor A): inferred by curator [TRRUST]; PMID 29087512, 20978203
- Dr1 (down-regulator of transcription 1): inferred by curator [TRRUST]; PMID 29087512, 12777384
- Cyp7a1 (cytochrome P450, family 7, subfamily a, polypeptide 1): inferred by curator [TRRUST]; PMID 29087512, 12777384
- Ppara (peroxisome proliferator activated receptor alpha): inferred by curator [TRRUST]; PMID 29087512, 9893938
- Bglap (bone gamma carboxyglutamate protein): inferred by curator [TRRUST]; PMID 22493443, 29087512
- Mttp (microsomal triglyceride transfer protein): inferred by curator [TRRUST]; PMID 29087512, 12777384
